Set: numb
Organism: Homo sapiens
Source: Harmonizome dataset GeneRIF Biological Term Annotations
Set type: biological term
Association: gene-biological term associations from literature-supported statements describing functions of genes
Measurement: association by literature curation
numb homolog (Drosophila). The protein encoded by this gene plays a role in the determination of cell fates during development. The encoded protein, whose degradation is induced in a proteasome-dependent manner by MDM2, is a membrane-bound protein that has been shown to associate with EPS15, LNX1, and NOTCH1. Four transcript variants encoding different isoforms have been found for this gene. [provided by RefSeq, Jul 2008] (NCBI Entrez Gene Database, 8650)

Genes (28):
- PARD3 (par-3 family cell polarity regulator)
- IRAK1 (interleukin 1 receptor associated kinase 1)
- PRKCI (protein kinase C iota)
- ERBB2 (erb-b2 receptor tyrosine kinase 2)
- LDLR (low density lipoprotein receptor)
- NPC1L1 (NPC1 like intracellular cholesterol transporter 1)
- LNX1 (ligand of numb-protein X 1)
- RBX1 (ring-box 1)
- CTNND1 (catenin delta 1)
- TP53 (tumor protein p53)
- DAB2 (DAB adaptor protein 2)
- MDM2 (MDM2 proto-oncogene)
- NOTCH3 (notch receptor 3)
- EGFR (epidermal growth factor receptor)
- AAK1 (AP2 associated kinase 1)
- MIR146A (microRNA 146a)
- GLI1 (GLI family zinc finger 1)
- CHUK (component of inhibitor of nuclear factor kappa B kinase complex)
- APP (amyloid beta precursor protein)
- PLK1 (polo like kinase 1)
- ITCH (itchy E3 ubiquitin protein ligase)
- NOTCH1 (notch receptor 1)
- KMT5A (lysine methyltransferase 5A)
- LDLRAP1 (low density lipoprotein receptor adaptor protein 1)
- NUMB (NUMB endocytic adaptor protein)
- ITSN2 (intersectin 2)
- DLL1 (delta like canonical Notch ligand 1)
- TRAF6 (TNF receptor associated factor 6)
